Organism: Homo sapiens
Source: Probes & Drugs

Targets (4):
- EP300 (EP300 lysine acetyltransferase): biochemical pActivity 4.65
- KAT5 (lysine acetyltransferase 5): inhibitor; biochemical pActivity 4.13; cellular pActivity 4.13
- KAT8 (lysine acetyltransferase 8): inhibitor; biochemical pActivity 4.33; cellular pActivity 4.33
- REP: biochemical pActivity 4.57

Compound: MG149
